Organism: Homo sapiens
Source: DGIdb

Targets (11):
- ATM (ATM serine/threonine kinase): DTC
- POLH (DNA polymerase eta): DTC
- FEN1 (flap structure-specific endonuclease 1): DTC
- BAZ2B (bromodomain adjacent to zinc finger domain 2B): DTC
- POLI (DNA polymerase iota): DTC
- PIN1 (peptidylprolyl cis/trans isomerase, NIMA-interacting 1): DTC
- VDR (vitamin D receptor): DTC
- KDM4A (lysine demethylase 4A): DTC
- APEX1 (apurinic/apyrimidinic endodeoxyribonuclease 1): DTC
- POLK (DNA polymerase kappa): DTC
- WRN (WRN RecQ like helicase): DTC

Compound: PROTOPORPHYRIN DISODIUM
